Organism: Homo sapiens
Source: Harmonizome dataset TargetScan Predicted Nonconserved microRNA Targets
Set type: microRNA
Association: target gene-microRNA associations predicted using nonconserved miRNA seed sequences
Measurement: association by computational motif search

Genes (508):
ZFP69, KATNAL2, AFM, GPR155, TRIM10, ZC3H12D, PRMT8, ZNF492, SOFU1, SLC5A7, ARHGDIB, SPDYE5, SPDYE6, EBPL, FRRS1, MATN3, PURG, CDC42SE2, UBR5, ZNF829, ANXA3, EIF2S1, OSBPL11, THEMIS, KIAA1191,
NEGR1, FAM221A, SPDYE1, RB1CC1, UTY, ITGA7, AGT, ZUP1, PCDH11X, ZNF98, CLSTN2, DNAJC10, MYBPC2, ARHGAP40, EHD2, PDE1B, TNS1, HEXIM1, IQCJ-SCHIP1, PLK4, GPR183, FKBP1A, CA14, TLCD5, COX11,
HKDC1, STK36, ZNF80, SCHIP1, CDH12, YPEL5, KBTBD8, FRG2, FANCI, MXD3, TUBGCP3, CD24, CFHR5, GUCY1A2, BAG1, EPPIN-WFDC6, ENPP6, SIPA1L2, MSX1, PAK5, TMEM234, ABCD3, LRCOL1, LAPTM4B, KCNK10,
GLYATL3, BMP3, MXI1, IL1RAP, ZFAND4, HSPA12A, PRDM1, FRG2C, GALNT12, DKK2, MPDZ, SPOCK3, XPNPEP1, PLCD4, TIMM17A, BCL2L10, SNRPB, ENPP3, DEFB132, XDH, DOCK7, ATF6, DGLUCY, TCIM, PALLD,
CYB5R4, C17orf78, DLG3, RCC1, SEC22B, TMOD3, PRKG1, BLMH, MAPK14, ITLN1, NR2E1, ZNF395, ADGRG3, SELE, SIGLEC6, ARHGEF15, TMC1, SLC39A3, MYPN, TAL1, NR4A3, DIRAS3, SLC30A2, RPUSD4, SLC15A5,
ACSM2A, TCHP, YOD1, FAM89A, FAM114A1, UCP3, ATOSB, ZNF275, NLE1, HOXD1, TRIML2, POC1A, ENO4, DNAJC14, CABCOCO1, PRPS1, ATAD2, PALM2AKAP2, FOXG1, LAMTOR4, ACTR5, DNAJC15, ARMC8, GDA, EPS15,
LHFPL2, KLHL1, CNOT7, SLC11A2, ADAMDEC1, DGKG, ZNF430, CLDN23, RBM39, PODXL, CPSF2, VRK2, BEND6, SEMA6D, PAICS, ADAMTS2, STK3, NRCAM, OLFM3, EYA3, COLGALT2, RPAIN, TPD52L3, RIMOC1, DNASE1L1,
ITGB8, SH3PXD2B, SLC15A4, DEF6, FDX1, FCGR2A, SH2D7, ANXA11, IER3IP1, NRG1, SLCO1A2, ASPH, CPVL, ATG2B, B3GNT5, ACAT1, PRXL2C, ARG2, DSC3, TMTC2, ZFP1, NBEAL1, C3orf62, EPHB1, ZSCAN12,
PSIP1, CYLD, TRMT10C, LOX, LAMP2, JPH1, PTPN11, GATA2, CHN2, ARHGAP18, SMNDC1, TMEM38B, TASP1, MIS18BP1, CNR1, GORAB, PIK3R4, YEATS2, PRELP, CASP10, FUS, GCNT7, CLVS1, JCHAIN, FKTN,
MAP2K5, EDN1, TUBGCP4, DNMT3A, CNTLN, SLC66A1LP, SPP1, TP53RK, KLHL18, SLC17A4, RPRD2, TBX18, ODR4, ENY2, SHISA3, AKAP12, QNG1, CD300LD-AS1, F11, TMEM87A, ZNF610, RBP5, HUNK, KIF20B, ACTG1,
PRICKLE4, PPP2R3C, PDP1, DNAJC25, SIX1, CFAP91, PARP8, RAB33B, AMD1, SCO1, LYRM2, MKI67, PTPDC1, WAPL, VPS33B, EXT2, CNTNAP4, SETD6, C5orf22, UNC13C, DAAM1, ADRA1A, NHLH2, PMAIP1, GBP4,
SEPTIN7, UBR3, NPFFR2, FSTL1, PGM3, TACR1, ZNF664, PTCRA, NAF1, DCAF12L1, ANKRD20A3P, B4GALT5, SLC1A2, UNC13B, ATP8A2, BORCS7, HOMER2, ELOVL6, ARFGEF3, ARSJ, ZC2HC1A, GPRIN3, CIMAP3, CMPK1, IRF2BP2,
RNF170, POLR3A, C9, RIMKLB, CD46, KRTAP4-9, ZNF485, DIDO1, DNA2, GPRASP1, ASXL2, ESYT3, KRTAP17-1, ABCA10, DCUN1D2, CSRP3, ACSL4, NANOS1, MBP, NPAT, RGL1, ANKFY1, NUDCD1, TTPA, MRPL9,
CETN2, LIMA1, ZNF26, TMPRSS11B, ARID2, ZNF322P1, MOB1B, LACC1, ZNF322, DNAJC3, STMN1, CAPN7, BCL2L15, CD160, MTHFR, OAS1, CXCL11, CPOX, STAMBP, USP38, MAN2A1, FBXO4, ZNF766, TNRC6A, TOMM20,
SDC2, CCNI, TFAP2E, SSH2, RHBDF2, WAC, NDUFA6, ZNF37A, VCF1, DTNA, COL5A2, AIFM2, ZNF257, ZNF732, ERCC6, PTGER4, RGR, HIPK2, TMEM135, WNT8A, DCAF17, TFRC, PABIR3, FFAR3, POGZ,
HOXD4, ACP3, COMMD8, MRPL45, MET, AICDA, RGS7BP, FOXM1, PKP1, PAK2, ANGPTL2, NOLC1, BTBD9, SLC30A8, CCDC9B, SIGLECL1, HLTF, SUSD1, CNDP2, ZNF225, ZNF233, DCP2, ST8SIA1, HDGFL3, PIK3R6,
PLXNC1, FAM124B, TLR5, LDHC, GAD2, LRAT, ZNF737, WEE2, TAF4, DUSP3, OTUD6B, OR51E1, MTTP, NFATC2IP, WDHD1, UBE2D3, TMOD1, RAB40C, LYPD1, TUBA8, PURB, KYNU, GPR65, AGTR1, ZSCAN30,
CACNG2, STYXL2, CRCP, ADCY3, CSTF3, OXGR1, SYNE4, BTN2A2, METAP1, TMEM132E-DT, POF1B, MCTP2, ZNF350, BOLL, SERPIND1, SLC36A4, N4BP2L1, E2F7, ATG101, KCTD21, PIKFYVE, TTLL3, DCUN1D3, HRH4, TGFBR3,
PDE6B, ALKBH1, THAP1, CD1D, ZNF143, GLT1D1, BBS4, KRTAP4-3, SPMIP4, YTHDF2, LIAT1, ACADL, MAP4, ATXN7, PTER, E2F8, SAMD5, IL12B, KRTAP4-11, ASH2L, C8orf44, HTRA4, PEX13, DAPP1, TMEM248,
MPZL1, ADTRP, BOC, ZNF528, MEPCE, CD163L1, SMARCD1, NEU3, PTGFR, ID1, ANGPT2, INTS6, GPC6, NDUFAF4, BIN2, C8orf34, KRTAP4-7, MAP4K5, UQCC1, PIGA, ZMAT1, ZWILCH, RUFY3, CXCL3, TNFRSF9,
ZNF382, BTN2A1, SH3BP5, GIN1, INPP4B, MIER3, GOLGA5, ASCL4

Gene list: hsa-miR-4273
Link: http://www.targetscan.org/cgi-bin/targetscan/vert_70/targetscan.cgi?mirg=hsa-miR-4273
